# Cirtuvivint

Organism: Homo sapiens
Source: Probes & Drugs

Targets (14):
- CDK5R1 (cyclin dependent kinase 5 regulatory subunit 1): cellular pActivity 5.4
- DYRK2 (dual specificity tyrosine phosphorylation regulated kinase 2): biochemical pActivity 8.7; cellular pActivity 7.39
- CLK2 (CDC like kinase 2): inhibitor; biochemical pActivity 9.0; cellular pActivity 8.44
- CLK1 (CDC like kinase 1): biochemical pActivity 9.42; cellular pActivity 8.09
- WNT1 (Wnt family member 1): biochemical pActivity 7.32
- CSNK1E (casein kinase 1 epsilon): cellular pActivity 5.52
- DYRK4 (dual specificity tyrosine phosphorylation regulated kinase 4): biochemical pActivity 8.7; cellular pActivity 7.06
- DYRK1B (dual specificity tyrosine phosphorylation regulated kinase 1B): biochemical pActivity 8.7; cellular pActivity 8.04
- GSK3B (glycogen synthase kinase 3 beta): biochemical pActivity 5.49
- DYRK3 (dual specificity tyrosine phosphorylation regulated kinase 3): cellular pActivity 5.68
- CLK3 (CDC like kinase 3): inhibitor; biochemical pActivity 7.92; cellular pActivity 7.51
- CDK5 (cyclin dependent kinase 5): cellular pActivity 5.4
- DYRK1A (dual specificity tyrosine phosphorylation regulated kinase 1A): inhibitor; biochemical pActivity 9.0; cellular pActivity 8.33
- CLK4 (CDC like kinase 4): biochemical pActivity 9.0; cellular pActivity 8.37
